Organism: Homo sapiens
Source: Harmonizome dataset DISEASES Text-mining Gene-Disease Association Evidence Scores
Set type: disease
Association: gene-disease associations from automated text-mining of biomedical literature
Measurement: association by text-mining

Genes (74):
UPK3A, CMTM5, KRT20, KRT7, CKLF, CLDN3, PPP2R1A, AHRR, FH, GAST, CLDN18, CLDN4, AURKAIP1, ZNF217, CCL25, NRAS, PIK3CA, SELE, WT1, KRAS, TP53, CA6, CYP2B6, THBD, HRAS,
ST14, ENO2, POU5F1, STAR, CALB2, ARID1A, CTNNB1, ZMPSTE24, SEM1, PADI4, S100P, CYLD, WFDC2, GHSR, MUC5B, TNFRSF10B, TOP3A, TG, LGALS7, HNF1B, HPSE, ETS1, CDKN2A, HGF, MSLN,
DKK1, BSG, BIRC5, SYP, WRN, VIM, KRT18, GATA3, NCAM1, CYP21A2, AFP, SELL, LGALS3, BRCA1, IGFBP1, PCNA, LMNA, KRT8, FUT4, TYMP, PTEN, NTS, LTF, SULT2A1

Gene list: ovarian benign neoplasm
